Transcription factor: CREBZF (CREB/ATF bZIP transcription factor)
Species: Homo sapiens
Database: ChEA3 tissue library, prostate
Content: genes co-expressed with the factor in samples of this tissue

Co-expressed genes (300):
PRPF39, DDX42, PCMTD2, FAM76B, CPSF6, CCDC14, NPEPPS, SS18L1, RBM39, MBTD1, MSANTD2, ATG14, SLC25A36, DDX5, SRSF5, FGFR1OP2, SRSF6, NHLRC3, SPIN3, ETNK1, HNRNPH1, TBCEL, TAS2R20, BTAF1, PAXBP1,
GOLGA8B, TRAPPC6B, HERC2P2, ENGASE, CDK5RAP3, ZNF84, ZBTB26, OGT, ZDHHC17, PPM1A, ZNF449, ZNF248, ZNF664, DYNC1LI2, ZNF10, MON2, ZNF266, C2CD5, UBE2G2, STK38L, TMEM123, CAPRIN2, CASD1, POLI, COG3,
CUL5, ZNF75D, ARGLU1, ZBTB1, TMEM263, RBM12B, TTC14, RP11-228M15.1, ZBTB44, NAPB, GOLGA8A, PCNX4, ANO8, OGA, MSI2, FAM156A, CEP290, PTAR1, AKAP11, PNN, BHLHE41, RP11-632K20.7, ZNF251, MARCHF6, MAPK8IP3,
TLCD5, UBXN7, STX16, ATM, ZDHHC21, FAN1, MYEF2, BRWD1, KLHL42, LUC7L2, KMT5B, HOOK2, POFUT2, TMEM74B, NUFIP2, SUGP2, PAN3, ZNF700, ZNF780B, PABPC1L, PRKAR1A, PRDM10, RECQL5, KIAA0753, RP4-816N1.8,
GOLGA6L4, RP11-311P8.2, ZMYM2, THOC1, AKAP17A, DMXL2, MUC5B, ARHGEF12, SHTN1, MTERF2, DENND11, RALGAPA1, HERC2P3, NR2C2, FAM199X, GABPA, MANSC4, MSMP, MICALL2, LIME1, MTMR4, TM9SF3, RABEP1, STAG3L5P, GOLGA3,
ZFAND6, ZNF24, RBL2, SUDS3, STAT2, ALG10B, RALGAPB, ACIN1, DDX17, ZNF558, ATG2B, RELCH, IFT80, DCAF5, RGP1, ZNF207, MIA3, ENTPD4, GBA2, CCP110, PCMTD1, ADAM10, FMR1, FER1L4, CEP95,
POLG2, ULK2, TXNDC16, ARFGAP1, NFYB, SAXO6, RBAK, ZDHHC23, ARMCX3, SECISBP2L, ZNF606, RPS6KB1, ABCA5, EWSR1, HCFC2, SH3GL1P1, COQ7, TAS2R64P, RP11-272G22.2, VPS13C, GOLGA8N, ZNF776, CAPS, ZNF181, HLA-DRB8,
STK36, MAP4K5, MTX3, BBS2, KHDC4, PCF11, PCNX1, GPR135, LRP5L, WSB1, ZSCAN23, RBM26, ULK1, RC3H2, TRIM52, AL354822.1, STRA6, WASHC4, SP3, RP13-104F24.1, ZNF559-ZNF177, CHIC1, ZNF226, PCNT, TBC1D15,
DDX11, UNK, KLHL28, PAEP, DRAXINP1, APPBP2, GUCY1A1, RAB8B, PPFIA1, ADNP, NSD3, LPIN3, WWP1, CCDC9B, SUN1, ENO2, ZC3H11A, ACADVL, UBA5, NPIPA1, TP53INP1, DNAJB14, PHF10, GUCY1B2, TIA1,
P4HA1, ZFC3H1, ZNF112, SETD4, PRP4K, TXLNGY, PIAS2, SMCHD1, ZNF25, ANKRD28, FBXL3, ANOS1, PAWR, RSAD1, MATR3, TRIQK, BKGD, HELZ, SPAG4, NBPF15, COX11, SRSF1, RP11-210N13.1, VPS13A, STRCP1,
SCAF11, RP13-210D15.8, RP11-576C2.1, TIGD7, HOXB5, MAP3K2, PMEPA1, MTCYBP21, RLIM, DYNLL2, IFT88, NFRKB, AC008746.5, CDRT4, KIDINS220, HECTD2, DCAF16, MSL1, FAM168B, TMEM260, FAM168A, AC092881.1, MTND5P1, ATP8A1, RP3-522J7.5,
SAFB, MALT1, BIVM, SLC38A10, DDHD2, HERC2P9, ZNF263, ARHGAP32, SPATA13, USP32P2, KIFC2, KRR1P1, SLX4IP, UHRF2, PFKFB4, MYSM1, UVSSA, ARHGAP6, ACADSB, ZZEF1, ENAH, ZNF510, NPEPL1, ZNF33A, MEF2A
